Phenotype: increased Ly6C-positive immature NK cell number
Species: Mus musculus
Database: Mouse Genome Informatics, Mammalian Phenotype annotations of single-gene genotypes
Description: increase in the number of immature NK cells expressing the memory marker Ly6C
Identifier: MP:0013670
Synonyms: increased Ly6C-positive immature natural killer cell number
Parent terms: is a increased immature NK cell number; is a abnormal Ly6C-positive immature NK cell number

Genes whose perturbation gives this phenotype (2):
- Pgap4 (post-GPI attachment to proteins GalNAc transferase 4): Pgap4<em1Osbir>/Pgap4<em1Osbir> PMID:35151686
- Asb2 (ankyrin repeat and SOCS box-containing 2): Asb2<tm2b(KOMP)Wtsi>/Asb2<+>
